microRNA set: mir-1272
Organism: Homo sapiens
Source: miEAA, miRBase Family precursor

microRNAs (1):
- hsa-mir-1272
